Hereditary breast and/or ovarian cancer syndrome
Homo sapiens, Orphanet rare diseases and associated genes

A genetic condition characterized by hereditary susceptibility to breast and/or ovarian cancer. It can be defined using family history criteria, or through identification of germline pathogenic variants (GPVs) in clinically validated HBOC genes. However, the genetic basis of about half of clinical HBOC is currently unknown or unexplained by single-gene variants, and approximately half of individuals who harbour PVs in HBOC genes do not have a suggestive family history.

Identifier: ORPHA:145
Parent terms: is a Inherited cancer-predisposing syndrome; is a Rare genetic gynecological and obstetrical diseases; is a Rare malignant breast tumor

Associated genes (15):
- ATM (ATM serine/threonine kinase): major susceptibility factor, PMID:33471991
- BARD1 (BRCA1 associated RING domain 1): candidate gene tested, (not yet assessed) PMID:15342711
- BRCA1 (BRCA1 DNA repair associated): disease-causing germline mutation(s) (loss of function), PMID:16112002 PMID:20301425
- BRCA2 (BRCA2 DNA repair associated): disease-causing germline mutation(s) (loss of function), PMID:16112002 PMID:20301425
- BRIP1 (BRCA1 interacting DNA helicase 1): candidate gene tested, (not yet assessed) PMID:17033622
- CHEK2 (checkpoint kinase 2): candidate gene tested, (not yet assessed) PMID:21562711
- MRE11 (MRE11 double strand break repair nuclease): candidate gene tested, (not yet assessed) PMID:22006311 PMID:14684699
- NBN (nibrin): candidate gene tested, (not yet assessed) PMID:22006311 PMID:14684699
- PALB2 (partner and localizer of BRCA2): candidate gene tested, (not yet assessed) PMID:23779253
- PTEN (phosphatase and tensin homolog): candidate gene tested, (not yet assessed) PMID:23779253
- RAD50 (RAD50 double strand break repair protein): candidate gene tested, (not yet assessed) PMID:22006311 PMID:14684699
- RAD51 (RAD51 recombinase): candidate gene tested, (not yet assessed) PMID:10807537 PMID:24114315
- RAD51C (RAD51 paralog C): disease-causing germline mutation(s), PMID:20400964 PMID:21990120
- RAD51D (RAD51 paralog D): disease-causing germline mutation(s), PMID:21822267
- TP53 (tumor protein p53): candidate gene tested, (not yet assessed) PMID:24884479 PMID:23779253
